Phenotype: delayed optic fissure closure
Species: Mus musculus
Database: Mouse Genome Informatics, Mammalian Phenotype annotations of single-gene genotypes
Description: late onset of the initiation and/or completion of closure of the transient gap in the ventral margin of the developing optic cup; fusion of the optic fissure begins with apposition of the inferior lips of the ventral-most optic cup and continues anteriorly toward its rim and posteriorly along the optic stalk
Identifier: MP:0012536
Synonyms: delayed choroid fissure closure; delayed choroidal fissure closure; delayed embryonic fissure closure; delayed fetal fissure closure; delayed foetal fissure closure; delayed retinal fissure closure
Parent terms: is a abnormal optic fissure closure

Genes whose perturbation gives this phenotype (5):
- Pax2 (paired box 2): Pax2<M1Bpb>/Pax2<M1Bpb> PMID:20221250
- Rpl24 (ribosomal protein L24): Rpl24<Bst>/Rpl24<+> PMID:10049578
- Pitx2 (paired-like homeodomain transcription factor 2): Pitx2<tm2Sac>/Pitx2<tm2Sac> PMID:10498698
- Gdf11 (growth differentiation factor 11): Gdf11<tm1Clf>/Gdf11<tm1Clf> PMID:15976303
- Rps7 (ribosomal protein S7): Rps7<Zma>/Rps7<+> PMID:23382688
